PMC3225017__F2
Homo sapiens, Harmonizome dataset PFOCR Pathway Figure Associations 2024

c-MET signaling adaptors and mediators (Pathway Figure Optical Character Recognition, )

Study: PMC3225017
Link: https://pfocr.wikipathways.org/figures/PMC3225017__F2.html
Set type: pathway
Association: protein-pathway associations extracted from figures in published literature
Measurement: association by literature curation

Genes (7):
- SRC (SRC proto-oncogene, non-receptor tyrosine kinase)
- GRB2 (growth factor receptor bound protein 2)
- HGF (hepatocyte growth factor)
- GAB1 (GRB2 associated binding protein 1)
- STAT3 (signal transducer and activator of transcription 3)
- CRK (CRK proto-oncogene, adaptor protein)
- CBL (Cbl proto-oncogene)
